# endothelial to hematopoietic transition (GO:0098508)

Organism: Danio rerio
Source: FishEnrichr library GO Biological Process 2018
Set type: genes annotated to a Gene Ontology biological process

Genes (14):
- adora2b (adenosine A2b receptor)
- arrb1 (arrestin, beta 1)
- cxcl8a (C-X-C motif chemokine ligand 8a)
- f2r (coagulation factor II thrombin receptor)
- gpr183a (G protein-coupled receptor 183a)
- ifng1 (interferon gamma 1)
- ifngr1 (interferon gamma receptor 1)
- mecom (MDS1 and EVI1 complex locus)
- mettl3 (methyltransferase like 3)
- nedd4a (NEDD4 E3 ubiquitin protein ligase a)
- runx1 (RUNX family transcription factor 1)
- tet2 (tet methylcytosine dioxygenase 2)
- tet3 (tet methylcytosine dioxygenase 3)
- ythdf2 (YTH N6-methyladenosine RNA binding protein F2)
